NDUFA3
Homo sapiens, Enrichr library BioPlex 2017

Set type: proteins that physically interact with the named protein or belong to its complex
Resource: http://bioplex.hms.harvard.edu/

Genes (11):
- AGT (angiotensinogen)
- DQX1 (DEAQ-box RNA dependent ATPase 1)
- ECSIT (ECSIT signaling integrator)
- GAL3ST1 (galactose-3-O-sulfotransferase 1)
- HLA-DPA1 (major histocompatibility complex, class II, DP alpha 1)
- NDUFA13 (NADH:ubiquinone oxidoreductase subunit A13)
- NDUFA8 (NADH:ubiquinone oxidoreductase subunit A8)
- NDUFB11 (NADH:ubiquinone oxidoreductase subunit B11)
- NDUFS3 (NADH:ubiquinone oxidoreductase core subunit S3)
- NDUFS6 (NADH:ubiquinone oxidoreductase subunit S6)
- NRROS (negative regulator of reactive oxygen species)
